Transcription factor: DYRK1A (dual specificity tyrosine phosphorylation regulated kinase 1A)
Species: Homo sapiens
Database: TransmiR v3, ChIP-seq

Level 1: binding at a predicted promoter (63):
- hsa-mir-10396a
- hsa-mir-4530
- hsa-mir-30d
- hsa-mir-4477a
- hsa-mir-1538
- hsa-mir-4734
- hsa-mir-125b-1
- hsa-mir-1302-2
- hsa-mir-6090
- hsa-mir-4301
- hsa-mir-3648-2
- hsa-mir-1234
- hsa-mir-12136
- hsa-mir-12122
- hsa-mir-8089
- hsa-let-7a-2
- hsa-mir-100
- hsa-mir-6724-3
- hsa-mir-5188
- hsa-mir-550a-2
- hsa-mir-4726
- hsa-mir-3184
- hsa-mir-139
- hsa-mir-8075
- hsa-mir-760
- hsa-mir-4731
- hsa-mir-4687
- hsa-mir-3196
- hsa-mir-8078
- hsa-mir-1302-10
- hsa-mir-21
- hsa-mir-3137
- hsa-mir-9986
- hsa-mir-4638
- hsa-mir-1184-1
- hsa-mir-30b
- hsa-mir-3678
- hsa-mir-10a
- hsa-mir-128-1
- hsa-mir-9-3
- hsa-mir-7-3
- hsa-mir-663a
- hsa-mir-5584
- hsa-mir-4267
- hsa-mir-1302-3
- hsa-mir-6755
- hsa-mir-10526
- hsa-mir-4746
- hsa-mir-6724-2
- hsa-mir-153-1
- hsa-mir-8065
- hsa-mir-10392
- hsa-mir-1271
- hsa-mir-4660
- hsa-mir-3133
- hsa-mir-5787
- hsa-mir-6129
- hsa-mir-10401
- hsa-mir-4521
- hsa-mir-6724-1
- hsa-mir-3648-1
- hsa-mir-6859-2
- hsa-mir-9-2

Level 2: binding at a promoter supported by high-throughput data (110):
hsa-let-7f-2 hsa-mir-1180 hsa-mir-1248 hsa-mir-1255b-2 hsa-mir-1277 hsa-mir-1278 hsa-mir-1285-1 hsa-mir-1292 hsa-mir-1296 hsa-mir-1302-11 hsa-mir-1304 hsa-mir-1343 hsa-mir-15b hsa-mir-16-2 hsa-mir-1825 hsa-mir-1908 hsa-mir-2909 hsa-mir-30c-1 hsa-mir-30e hsa-mir-3115 hsa-mir-3126 hsa-mir-3128 hsa-mir-3130-2 hsa-mir-3146 hsa-mir-3150a
hsa-mir-3165 hsa-mir-3170 hsa-mir-3192 hsa-mir-32 hsa-mir-320a hsa-mir-340 hsa-mir-3610 hsa-mir-378d-2 hsa-mir-3912 hsa-mir-3941 hsa-mir-3942 hsa-mir-3944 hsa-mir-423 hsa-mir-4424 hsa-mir-4438 hsa-mir-4444-1 hsa-mir-4470 hsa-mir-4485 hsa-mir-4512 hsa-mir-4515 hsa-mir-4523 hsa-mir-4642 hsa-mir-4651 hsa-mir-4655 hsa-mir-4657
hsa-mir-4706 hsa-mir-4720 hsa-mir-4723 hsa-mir-4741 hsa-mir-4781 hsa-mir-4782 hsa-mir-4804 hsa-mir-484 hsa-mir-491 hsa-mir-499a hsa-mir-5001 hsa-mir-5009 hsa-mir-5089 hsa-mir-5094 hsa-mir-548a-3 hsa-mir-548aw hsa-mir-548d-1 hsa-mir-548l hsa-mir-548n hsa-mir-548o-2 hsa-mir-550a-1 hsa-mir-550a-3 hsa-mir-5572 hsa-mir-5697 hsa-mir-5706
hsa-mir-591 hsa-mir-6079 hsa-mir-613 hsa-mir-6506 hsa-mir-6512 hsa-mir-6764 hsa-mir-6766 hsa-mir-6779 hsa-mir-6780b hsa-mir-6781 hsa-mir-6783 hsa-mir-6797 hsa-mir-6802 hsa-mir-6803 hsa-mir-6804 hsa-mir-6806 hsa-mir-6816 hsa-mir-6821 hsa-mir-6831 hsa-mir-6843 hsa-mir-6848 hsa-mir-6849 hsa-mir-6857 hsa-mir-6859-1 hsa-mir-6859-3
hsa-mir-6866 hsa-mir-6888 hsa-mir-7-1 hsa-mir-7111 hsa-mir-765 hsa-mir-8072 hsa-mir-933 hsa-mir-937 hsa-mir-939 hsa-mir-98
